spinal cord lateral wall
Mus musculus, Alliance of Genome Resources curated wild-type expression

Identifier: EMAPA:17579
Parent terms: part of spinal cord
Child terms with annotated genes: spinal cord mantle layer (1161); spinal cord marginal layer (76); spinal cord sulcus limitans (6); spinal cord ventricular layer (490)
Aspect: anatomical structure
Further genes annotated only to more specific terms: 1408

Genes expressed here (156):
- Nrg1: (TS22, RNA in situ) PMID:8095334
- Mnx1: (TS20, immunohistochemistry) PMID:12842915; (TS20, immunohistochemistry) PMID:11955448
- Shh: (TS20, RNA in situ) PMID:7589793
- Apod: (TS23, RNA in situ) PMID:21267068
- Ncam1: (TS20, immunohistochemistry) PMID:1769342
- Irx4: (TS21, RNA in situ) PMID:11520674
- Map1lc3a (microtubule-associated protein 1 light chain 3 alpha): (TS20, RNA in situ) PMID:18069693
- Ltbp3: (TS22, RNA in situ) PMID:25669657
- Mycn: (TS20, immunohistochemistry)
- Map1lc3b: (TS20, RNA in situ) PMID:18069693
- Tlx3: (TS22, immunohistochemistry) PMID:20503365; (TS24, immunohistochemistry) PMID:20503365; 1 more
- Ccnd2: (TS21, RNA in situ) PMID:7624053
- Nos1: (TS26, immunohistochemistry) PMID:8848263; (TS21, immunohistochemistry) PMID:8848263; 5 more
- Isl1: (TS21, RNA in situ) PMID:10642437; (TS21, immunohistochemistry) PMID:19236857; 10 more
- Irx5: (TS20, RNA in situ) PMID:11335133
- Wnt4: (TS20, RNA in situ) PMID:15950605; (TS21, RNA in situ) PMID:15950605
- Barhl1: (TS20, RNA in situ) PMID:12175515
- Dll3: (TS22, RNA in situ) PMID:9272948
- Prrx1 (paired related homeobox 1): (TS20, RNA in situ) PMID:7577675
- Ugt1a10: (TS23, RNA in situ) PMID:21267068
- Fbxo38: (TS20, RNA in situ) PMID:14729953
- Ccnd1 (cyclin D1): (TS21, RNA in situ) PMID:7624053
- Met: (TS23, RNA in situ) PMID:8408200; (TS21, RNA in situ) PMID:8408200
- Nyap1: (TS23, RNA in situ) PMID:21267068
- St18: (TS21, RNA in situ) PMID:24214099; (TS20, RNA in situ) PMID:24214099
- S100b (S100 protein, beta polypeptide, neural): (TS22, immunohistochemistry) PMID:12842915
- Prox1: (TS20, RNA in situ) PMID:7908825
- Lhx3: (TS20, immunohistochemistry) PMID:11955448
- Hopx: (TS23, RNA in situ) PMID:21267068
- Sema4b: (TS20, RNA in situ) PMID:8812066
- Nr2f1: (TS21, RNA in situ) PMID:8804707
- Nkx2-2: (TS21, RNA in situ) PMID:10719888; (TS22, immunohistochemistry) PMID:20646169; 3 more
- Nkx6-1: (TS20, immunohistochemistry) PMID:11955448
- Neurog1: (TS20, RNA in situ) PMID:10925158
- Pax6: (TS21, immunohistochemistry) PMID:37968388; (TS21, RNA in situ) PMID:10719888; 1 more
- Neurog2: (TS20, RNA in situ) PMID:10925158
- Irx6: (TS21, RNA in situ) PMID:11520674; (TS20, RNA in situ) PMID:11335133
- Epha3: (TS20, RNA in situ) PMID:8812059
- Klf7: (TS20, RNA in situ) PMID:14729953
- Npr3: (TS20, RNA in situ) PMID:15196958
- Cbfa2t3: (TS20, RNA in situ) PMID:19618476
- Naip1 (NLR family, apoptosis inhibitory protein 1): (TS22, RNA in situ) PMID:11930148; (TS21, RNA in situ) PMID:11930148
- Sall3: (TS20, RNA in situ) PMID:8798152
- Dmbx1 (diencephalon/mesencephalon homeobox 1): (TS20, RNA in situ) PMID:12175515
- Ccnb2: (TS21, RNA in situ) PMID:7624053
- Sox13: (TS28, immunohistochemistry) PMID:26525805
- Sox11: (TS20, RNA in situ) PMID:10925158; (TS21, RNA in situ) PMID:10925158; 1 more
- Aldh1a2: (TS20, RNA in situ) PMID:9106168
- Cadps: (TS23, RNA in situ) PMID:21267068
- Tubb3: (TS20, immunohistochemistry) PMID:18816825
- Pdgfra: (TS24, immunohistochemistry) PMID:12842915; (TS21, RNA in situ) PMID:10719888; 1 more
- Sox10 (SRY (sex determining region Y)-box 10): (TS22, knock-in reporter) PMID:12842915; (TS26, knock-in reporter) PMID:12842915
- Otp: (TS22, RNA in situ) PMID:7913821; (TS25, RNA in situ) PMID:7913821
- Nppc: (TS20, RNA in situ) PMID:15196958
- Lhfpl6: (TS23, RNA in situ) PMID:21267068
- Dll4: (TS20, knock-in reporter) PMID:15923152
- Pdgfb: (TS20, immunohistochemistry) PMID:1324805
- Itga7: (TS21, RNA in situ) PMID:9019241
- Nes: (TS20, immunohistochemistry) PMID:7956838
- Rbfox3: (TS26, immunohistochemistry) PMID:12842915
- Dlx1: (TS20, RNA in situ) PMID:7577675
- Hoxb5: (TS26, immunohistochemistry) PMID:8930688
- Foxb1: (TS26, knock-in reporter) PMID:9136764
- Gfap: (TS28, immunohistochemistry) PMID:12842915; (TS26, immunohistochemistry) PMID:12842915
- Pax7: (TS20, RNA in situ) PMID:12175515
- Frem2: (TS23, RNA in situ) PMID:21267068
- Scg3 (secretogranin III): (TS23, RNA in situ) PMID:21267068
- Sox4 (SRY (sex determining region Y)-box 4): (TS20, RNA in situ) PMID:10925158
- Zfp647: (TS23, RNA in situ) PMID:21267068
- Myt1l: (TS21, RNA in situ) PMID:24214099; (TS20, RNA in situ) PMID:24214099
- Anxa11: (TS22, RNA in situ) PMID:16127703
- Ep300 (E1A binding protein p300): (TS20, immunohistochemistry) PMID:10610021; (TS22, immunohistochemistry) PMID:10610021
- Has3 (hyaluronan synthase 3): (TS23, RNA in situ) PMID:21267068
- Reg3b: (TS26, RNA in situ) PMID:21681751; (TS21, RNA in situ) PMID:21681751; 1 more
- Npas1: (TS23, RNA in situ) PMID:21267068
- Otx2 (orthodenticle homeobox 2): (TS21, immunohistochemistry) PMID:8887325
- Ntn1: (TS20, knock-in reporter) PMID:28780049; (TS20, knock-in reporter) PMID:16510500; 4 more
- E2f1: (TS21, RNA in situ) PMID:7624053
- Drgx: (TS20, immunohistochemistry) PMID:20503365; (TS22, immunohistochemistry) PMID:20503365
- Wnt3: (TS21, RNA in situ) PMID:1363370
- Chat: (TS21, immunohistochemistry) PMID:19236857; (TS22, immunohistochemistry) PMID:19236857; 1 more
- Myt1: (TS20, RNA in situ) PMID:24214099; (TS21, RNA in situ) PMID:24214099
- Reln: (TS22, RNA in situ) PMID:9182958
- Onecut1: (TS23, RNA in situ) PMID:9441665
- Ank3: (TS20, immunohistochemistry) PMID:23728480
- Mtus2: (TS23, RNA in situ) PMID:21267068
- Pklr: (TS22, RNA in situ) PMID:17626619
- Nxph4: (TS23, RNA in situ) PMID:21267068
- Robo3: (TS21, RNA in situ) PMID:14678835; (TS20, immunohistochemistry) PMID:28780049; 1 more
- Tardbp: (TS20, knock-in reporter) PMID:20040602
- Zdhhc2: (TS23, RNA in situ) PMID:21267068
- Ascl1: (TS20, RNA in situ) PMID:10925158
- Ecel1: (TS20, immunohistochemistry) PMID:26951213
- Ptf1a (pancreas specific transcription factor, 1a): (TS20, immunohistochemistry) PMID:23639443
- Taco1: (TS23, RNA in situ) PMID:21267068
- Fabp7: (TS26, immunohistochemistry) PMID:12842915; (TS22, immunohistochemistry) PMID:7956838; 1 more
- Slc1a3: (TS27, RNA in situ) PMID:9364068
- Zik1: (TS23, RNA in situ) PMID:21267068
- Slc35f2: (TS23, RNA in situ) PMID:21267068
- Smarcd3: (TS20, immunohistochemistry) PMID:18816825
- Cntn2: (TS20, immunohistochemistry) PMID:28780049; (TS21, immunohistochemistry) PMID:8089271; 2 more
- Gli1: (TS20, RNA in situ) PMID:8787761
- Cdk1: (TS21, RNA in situ) PMID:7624053
- Atoh1: (TS20, immunohistochemistry) PMID:9449674
- Lypd1: (TS23, RNA in situ) PMID:21267068
- App: (TS21, immunohistochemistry) PMID:8207383; (TS20, immunohistochemistry) PMID:8207383; 1 more
- Arl4a: (TS22, RNA in situ) PMID:10980193
- Map2: (TS21, immunohistochemistry) PMID:8207383; (TS20, immunohistochemistry) PMID:7878471
- Snca: (TS22, immunohistochemistry) PMID:19885730
- Atp1b1: (TS23, RNA in situ) PMID:21267068
- Elavl4: (TS23, immunohistochemistry) PMID:8660864
- Stam2: (TS23, knock-in reporter) PMID:22143071; (TS20, knock-in reporter) PMID:22143071; 6 more
- Olig2: (TS22, immunohistochemistry) PMID:12842915; (TS20, immunohistochemistry) PMID:21664576
- Grn: (TS24, RNA in situ) PMID:12889069
- Usp22: (TS23, RNA in situ) PMID:21267068
- Rb1: (TS21, RNA in situ) PMID:7624053
- Tcaf2 (TRPM8 channel-associated factor 2): (TS23, RNA in situ) PMID:21267068
- Mafb: (TS21, RNA in situ) PMID:9256349
- Mafa: (TS24, knock-in reporter) PMID:20213756; (TS22, RNA in situ) PMID:20213756; 1 more
- Dmd: (TS23, RNA in situ) PMID:21267068
- Ostf1: (TS22, knock-in reporter) PMID:28936620; (TS23, knock-in reporter) PMID:28936620
- Cobl: (TS20, knock-in reporter) PMID:14512015
- Draxin: (TS23, RNA in situ) PMID:21267068
- Nrp1: (TS21, RNA in situ) PMID:8748368; (TS21, immunohistochemistry) PMID:8748368
- Gpsm2: (TS20, RNA in situ) PMID:12571286
- Pitx2: (TS20, RNA in situ) PMID:9026314
- Kit: (TS22, RNA in situ) PMID:1714375; (TS21, immunohistochemistry) PMID:7541320
- Ret (ret proto-oncogene): (TS22, RNA in situ) PMID:20213756
- Evx2: (TS20, RNA in situ) PMID:7579515
- Cadm1: (TS20, RNA in situ) PMID:11711859
- Runx1t1: (TS20, RNA in situ) PMID:19618476
- Olig1: (TS21, RNA in situ) PMID:11955448; (TS21, RNA in situ) PMID:10719888; 2 more
- Foxn2: (TS20, RNA in situ) PMID:12351180
- Mbp: (TS26, immunohistochemistry) PMID:12842915
- Vsx2: (TS22, immunohistochemistry) PMID:12842915; (TS24, immunohistochemistry) PMID:12842915; 3 more
- Sptbn4: (TS20, immunohistochemistry) PMID:23728480
- Kitl (kit ligand): (TS20, RNA in situ) PMID:8050356; (TS20, RNA in situ) PMID:1714375; 1 more
- Slit2: (TS21, RNA in situ) PMID:10433822
- Ntrk1 (neurotrophic tyrosine kinase, receptor, type 1): (TS21, immunohistochemistry) PMID:17954614
- Ccnb1: (TS21, RNA in situ) PMID:7624053
- Isl2: (TS22, immunohistochemistry) PMID:12842915; (TS22, immunohistochemistry) PMID:19236857; 5 more
- Cyp26b1: (TS24, RNA in situ) PMID:11744378; (TS20, RNA in situ) PMID:11744378
- En1: (TS23, knock-in reporter) PMID:9315901; (TS20, RNA in situ) PMID:9409667; 1 more
- Barhl2: (TS20, RNA in situ) PMID:14998930
- Nr2f2 (nuclear receptor subfamily 2, group F, member 2): (TS21, RNA in situ) PMID:8804707
- Stx1a: (TS20, immunohistochemistry) PMID:10398046
- Dcps: (TS23, RNA in situ) PMID:21267068
- Lmx1b: (TS28, knock-in reporter) PMID:15562281; (TS20, immunohistochemistry) PMID:20503365; 4 more
- Pax2: (TS22, RNA in situ) PMID:1977575; (TS21, RNA in situ) PMID:1977575; 3 more
- Nudc: (TS23, immunohistochemistry) PMID:11734602
- Crim1: (TS21, RNA in situ) PMID:10642437
- Crebbp: (TS22, immunohistochemistry) PMID:10610021; (TS20, immunohistochemistry) PMID:10610021
- Bmp6: (TS20, RNA in situ) PMID:8050356
- Sox9 (SRY (sex determining region Y)-box 9): (TS26, immunohistochemistry) PMID:12842915; (TS20, immunohistochemistry) PMID:12842915; 2 more
- Sim1: (TS24, RNA in situ) PMID:8812055; (TS20, RNA in situ) PMID:11955448
- Evx1: (TS20, RNA in situ) PMID:9409667
